# ribonucleoside-triphosphate reductase (thioredoxin) activity

Organism: Pseudomonas aeruginosa PAO1
Source: Gene Ontology annotations
Aspect: molecular function
Evidence codes: IBA biological aspect of ancestor; IEA electronic annotation

Catalysis of the reaction: [thioredoxin]-disulfide + a 2'-deoxyribonucleoside 5'-triphosphate + H2O = [thioredoxin]-dithiol + a ribonucleoside 5'-triphosphate.

Genes annotated directly (1):
- nrdD (anaerobic ribonucleoside triphosphate reductase): enables, IEA; IBA

Identifier: GO:0008998
Synonyms: ribonucleoside-triphosphate reductase activity
Parent terms: is a oxidoreductase activity, acting on CH or CH2 groups, disulfide as acceptor
